# dental enamel hypoplasia

Organism: Danio rerio
Source: Alliance of Genome Resources disease annotations
Evidence codes: IEA electronic annotation

An acquired or hereditary condition due to deficiency in the formation of tooth enamel (AMELOGENESIS). It is usually characterized by defective, thin, or malformed DENTAL ENAMEL. Risk factors for enamel hypoplasia include gene mutations, nutritional deficiencies, diseases, and environmental factors.

Associated genes (1):
- cftr (CF transmembrane conductance regulator): implicated via orthology, IEA based on Cftr (Rno)

Further genes annotated to more specific terms (39):
- dlx3b (distal-less homeobox 3b)
- fam20a (FAM20A golgi associated secretory pathway pseudokinase)
- fam20ca (FAM20C golgi associated secretory pathway kinase a)
- fam20cb (FAM20C golgi associated secretory pathway kinase b)
- glra1 (glycine receptor, alpha 1)
- glra2 (glycine receptor, alpha 2)
- glra3 (glycine receptor, alpha 3)
- glra4b (glycine receptor, alpha 4b)
- glrba (glycine receptor, beta a)
- glrbb (glycine receptor, beta b)
- grin1a (glutamate ionotropic receptor NMDA type subunit 1a)
- grin2aa (glutamate ionotropic receptor NMDA type subunit 2A a)
- grin2ab (glutamate ionotropic receptor NMDA type subunit 2A b)
- grin2ba (glutamate ionotropic receptor NMDA type subunit 2B a)
- grin2bb (glutamate ionotropic receptor NMDA type subunit 2B b)
- grin2ca (glutamate receptor, ionotropic, N-methyl D-aspartate 2Ca)
- grin2cb (glutamate ionotropic receptor NMDA type subunit 2C b)
- grin2da (glutamate ionotropic receptor NMDA type subunit 2D a)
- idh3g (isocitrate dehydrogenase (NAD(+)) 3 non-catalytic subunit gamma)
- itgb6 (integrin subunit beta 6)
- lamb3 (laminin subunit beta 3)
- ltbp3 (latent transforming growth factor beta binding protein 3)
- mmp20a (matrix metallopeptidase 20a (enamelysin))
- mmp20b (matrix metallopeptidase 20b (enamelysin))
- pex1 (peroxisomal biogenesis factor 1)
- relt (RELT TNF receptor)
- rogdi (rogdi atypical leucine zipper)
- sack1ha (scaffolding CK1 anchoring protein Ha)
- sack1hb (scaffolding CK1 anchoring protein Hb)
- slc10a7 (solute carrier family 10 member 7)
- slc13a2 (solute carrier family 13 member 2)
- slc17a6a (solute carrier family 17 member 6a)
- slc17a6b (solute carrier family 17 member 6b)
- slc17a7a (solute carrier family 17 member 7a)
- slc17a7b (solute carrier family 17 member 7b)
- slc17a8 (solute carrier family 17 member 8)
- slc24a4a (solute carrier family 24 member 4a)
- slc24a4b (solute carrier family 24 member 4b)
- sp6 (Sp6 transcription factor)

Identifier: DOID:693
Synonyms: enamel ageneses; Enamel Agenesis; Enamel Hypoplasia; Enamel Hypoplasias; Hypoplastic Enamel; molar incisor hypomineralization
Parent terms: is a teeth hard tissue disease; is a Tooth Abnormalities
Child terms with annotated genes: trichodontoosseous syndrome (1); amelogenesis imperfecta (39)
